Gene set: PMC3102668-pone.0019774.s020.xls-LT3 Vs LT2-up Regulation-Human Gene
Species: Homo sapiens
Database: Enrichr library Rummagene signatures
Study: PMC3102668
Set type: gene sets mined from supplementary tables of open-access papers
Resource: https://rummagene.com/

Labelled up (35):
AKIRIN2, AKR1B1, ARF5, BIN1, CCNI, CD36, CMTM3, CREBZF, DHX15, EIF4G2, FEZ2, FLNC, GCK, GOLGB1, GPD1, HACD1, HNRNPDL, KLHDC3, LDHA, LRP6, MLF1, NDUFA5, PDLIM7, PPIB, PSMA2,
RAB6A, RAB6C, RAB6D, SBDS, SLC31A2, TERF2IP, TSPAN7, UBXN4, UFM1, VDAC1
